# Cohen syndrome

Organism: Mus musculus
Source: Rat Genome Database disease ontology annotations
Evidence codes: IAGP association of genotype and phenotype; ISO sequence orthology

A syndrome characterized by facial dysmorphism, microcephaly, truncal obesity, impaired intellectual development, progressive retinopathy, and intermittent congenital neutropenia that has material basis in homozygous or compound heterozygous mutation in the VPS13B gene on chromosome 8q22.2.

Genes annotated directly (2):
- Spag1 (sperm associated antigen 1): ISO from ClinVar PMID:25741868
- Vps13b (vacuolar protein sorting 13B): IAGP from MouseDO; ISO from OMIM; ISO from CTD PMID:12730828; 1 more

Identifier: DOID:0111590
Synonyms: CHS1; COH; COH1; hypotonia, obesity, and prominent incisors; Norio syndrome; obesity-hypotonia syndrome
Parent terms: is a autosomal recessive disease; is a intellectual disability; is a microcephaly; is a myopia; is a syndrome; is a Muscle Hypotonia; is a Developmental Disabilities; is a obesity
